GO term: beta-alanine transmembrane transporter activity
Species: Sus scrofa
Database: Gene Ontology annotations
Description: Enables the transfer of beta-alanine from one side of a membrane to the other. Beta-alanine is 3-aminopropanoic acid.
Identifier: GO:0001761
Parent terms: is a neutral L-amino acid transmembrane transporter activity; is a carboxylic acid transmembrane transporter activity
Aspect: molecular function
Evidence codes: IBA biological aspect of ancestor; IEA electronic annotation

Genes annotated directly (2):
- SLC6A14 (solute carrier family 6 member 14): enables, IBA
- SLC6A6 (solute carrier family 6 member 6): enables, IEA
